Organism: Bos taurus
Source: Gene Ontology annotations
Aspect: molecular function
Evidence codes: IEA electronic annotation

Genes annotated directly (2):
- PRKAA1 (protein kinase AMP-activated catalytic subunit alpha 1): enables, IEA
- PRKAA2 (protein kinase AMP-activated catalytic subunit alpha 2): enables, IEA

GO term: [hydroxymethylglutaryl-CoA reductase (NADPH)] kinase activity
Catalysis of the reaction: [3-hydroxy-3-methylglutaryl-CoA reductase (NADPH)] + ATP = [3-hydroxy-3-methylglutaryl-CoA reductase (NADPH)] phosphate + ADP.
Identifier: GO:0047322
Parent terms: is a protein serine/threonine kinase activity
